# reduction of food intake in response to dietary excess (GO:0002023)

Organism: Mus musculus
Source: miEAA, GO Annotations indirect mature

microRNAs (21):
- mmu-let-7b-5p
- mmu-miR-105
- mmu-miR-124-3p
- mmu-miR-129-1-3p
- mmu-miR-129-2-3p
- mmu-miR-136-5p
- mmu-miR-150-5p
- mmu-miR-1896
- mmu-miR-291a-3p
- mmu-miR-294-3p
- mmu-miR-295-3p
- mmu-miR-302a-3p
- mmu-miR-302b-3p
- mmu-miR-302d-3p
- mmu-miR-3064-5p
- mmu-miR-3085-3p
- mmu-miR-34b-5p
- mmu-miR-5127
- mmu-miR-532-3p
- mmu-miR-743a-3p
- mmu-miR-743b-3p
